Gene-disease associations from all sources, text mining included, DisGeNET
Organism: Homo sapiens
Each line gives the genes, then the name.

SMPD1 -> Diffuse reticular or finely nodular infiltrations
GSN, LEMD3, FERMT1 -> Diffuse skin atrophy
PRNP, MLC1, HEPACAM -> Diffuse spongiform leukoencephalopathy
MLC1, HEPACAM -> Diffuse swelling of cerebral white matter
PEPD -> Diffuse telangiectasis
DGS2 -> Digeorge Syndrome-Velocardiofacial Syndrome Complex 2
KCNT1 -> Digestive Epilepsy
IL6, BTBD8 -> Digestive System Fistula
ASCL1, KIT, DLL3 -> Digestive System Neuroendocrine Carcinoma
BGN, GPI, PGPEP1 -> Digestive System Non-Hodgkin Lymphoma
TRPV4 -> Digital Arthropathy-Brachydactyly, Familial
CXCL8 -> Digital Dermatitis
EGFR, ERBB2, KIT, TP53 -> Digital papillary eccrine carcinoma of skin
CRP, TIMP1, PDE5A -> Digital ulcer
TBC1D24, BANF1, USP6, UBE3B -> Digitorenocerebral Syndrome
DPYS -> Dihydropyrimidinase deficiency
DPYS, DPYD, CTSC -> Dihydropyrimidinuria
ATP1B2 -> Dihydrotestosterone Assay
ENG -> Dilatation of celiac artery
ENG -> Dilatation of mesenteric artery
FBN1, LZTR1 -> Dilatation of pulmonary artery, unspecified
MYOCD, ACTG2, LMNB1 -> Dilatation of the bladder
SMAD3 -> Dilatation of the sinus of Valsalva
SLC26A4, PTGDS -> Dilatation of the vestibular aqueduct
KRAS -> Dilated aortic root
ARL2, PPARA, TUFM, MIR122, MIR494 -> Dilated cardiomyopathy secondary to metabolic disorder
DES, ISG15, TRIM69, TICAM1 -> Dilated cardiomyopathy secondary to viral myocarditis
GABPA, NFE2L2, FXR1 -> Dilated left ventricle
GPR35, MST1, TCF4 -> Dilated superficial abdominal veins
DNMT1, KIAA0586, ATP6AP2, CSPP1 -> Dilated third ventricle
SOX10, COG4 -> Dilated vestibule of the inner ear
ACAN, S100A12, ADAMTS5 -> Dilation of the thoracic aorta
LMBR1, SALL4, RRDX -> Dimelia
DMGDH -> Dimethylglycine Dehydrogenase Deficiency
MAPT, SCN4A, TMEM94 -> Diminished movement
BRAF, EDA, WARS2, WNT10A, CLPB -> Diminished sweating
MTHFR, SOD1, TNF, CAVIN2 -> Diplegia
POMC -> Diplegic Infantile Cerebral Palsy
IRF1 -> Diplopia, Vertical
AVP, AQP2 -> Dipsogenic Diabetes Insipidus
